pharynx
Caenorhabditis elegans, WormEnrichr library Anatomy AutoRIF Predicted zscore

Set type: genes predicted for the term from their co-expression with genes already linked to it

Genes (200):
aat-5, abts-3, ace-2, acy-1, acy-3, aex-3, arcp-1, atgp-1, atln-2, B0198.3, bam-2, bug-1, C14A4.12, C26D10.6, C34F6.10, cab-1, cal-4, camt-1, cca-1, ccb-1, cdk-14, cdka-1, ceh-18, cest-19, cfi-1,
che-12, cka-2, ckr-2, clh-2, clip-1, cmk-1, cpna-5, daf-5, deb-1, dep-1, dgk-1, dgk-5, DH11.5, dlk-1, dmsr-1, dmsr-8, dop-2, dop-5, dyc-1, dyn-1, egl-10, egl-15, egl-19, egl-2, egl-8,
exc-7, exp-2, F10E7.9, F21D12.3, F28E10.1, F32B5.7, F54E4.3, F54G2.1, feh-1, fmil-1, frm-3, gar-2, gbb-1, gbb-2, gfrl-1, glc-3, gpa-7, gpcp-1, H01G02.3, H10E21.5, H11E01.3, hda-4, hif-1, hlh-30, ida-1,
ilcr-1, inx-1, jip-1, jnk-1, jph-1, K05F1.6, kcc-2, kcnl-1, kin-1, kin-2, kin-29, kin-36, klp-4, lec-3, lev-10, lgc-39, lgc-50, lim-9, lin-14, lin-18, lin-2, lin-59, madd-4, marc-5, mec-1,
mef-2, mfsd-6, mgl-2, mpz-1, mrp-1, ncs-2, ncx-2, ncx-4, nep-11, nep-2, nep-21, nep-26, nhr-1, nhr-45, nlg-1, nlp-14, nlp-8, nrsn-1, nrx-1, nssp-70, olrn-1, pde-1, pde-4, pdfr-1, pef-1,
pghm-1, pitp-1, plc-1, plx-2, ptl-1, ptp-1, ptp-3, qui-1, rab-3, rbf-1, rgs-6, rhgf-1, rig-3, rpy-1, sad-1, saeg-1, sbt-1, seb-3, sem-4, shk-1, shl-1, sipa-1, slo-1, slo-2, sma-9,
snt-4, soc-2, sol-1, spv-1, syd-1, syg-1, T12A7.2, T13H5.1, T23F2.2, T28D6.4, T28D6.5, tag-180, tax-6, tmc-1, tmem-24, tom-1, tpa-1, trk-1, twk-17, unc-1, unc-10, unc-103, unc-104, unc-13, unc-14,
unc-18, unc-2, unc-36, unc-41, unc-43, unc-44, unc-49, unc-53, unc-58, unc-7, unc-73, unc-79, unc-80, unc-82, unc-9, W05H12.1, wdr-62, xbx-5, Y34B4A.4, Y64G10A.7, Y9C2UA.1, ZC190.4, ZC581.9, zfh-2, ZK265.7
